Organism: Homo sapiens
Source: Harmonizome dataset Pathway Commons Protein-Protein Interactions
Set type: interacting protein
Association: protein-protein associations from low-throughput or high-throughput protein-protein interaction data
Measurement: association by data aggregation

Genes (359):
ACAP2, ACTB, ACTR1A, ACVR1, ACVR1B, ANAPC5, ANKFY1, AP2B1, APBB1, APBB2, APP, ARHGAP15, ARHGAP31, ARHGAP32, ARHGAP5, ARHGEF1, ARHGEF11, ARHGEF7, ARHGEF9, ARL14, ARL4D, ASH2L, AVEN, AXIN1, BCLAF1,
BMPR1A, BMPR1B, BTRC, BYSL, CAPZA1, CCAR1, CCDC88A, CCDC88C, CCM2, CCT2, CCT4, CCT6A, CCT7, CCT8, CDC40, CDK14, CDKL1, CEP164, CFL1, CIRBP, CLASP2, CLNS1A, CLTC, CMBL, COPRS,
CPSF6, CSNK2A2, CUL5, CXXC1, DCTN1, DCTN2, DDX21, DDX5, DHX9, DNAJC7, DUSP13B, DVL2, E2F7, ECSIT, EEF1A1, EEF1B2, EEF1D, EEF1G, EEF2, EFNB1, EIF3A, EIF3B, EIF3E, EIF3H, EIF4B,
ELP3, EPB41L3, ESR1, ETV6, FASN, FBXL15, FBXL5, FBXO21, FBXO24, FBXO3, FBXO30, FBXO42, FBXO44, FCHO1, FHL1, FKBP1A, FLNA, FZR1, GAR1, GAS7, GDI2, GNG11, GOLGA3, GRIP1, GRIPAP1,
GTF2B, H1-2, H2BC21, HDAC1, HDAC2, HDAC3, HDAC8, HNRNPA0, HNRNPA1, HNRNPA2B1, HNRNPA3, HNRNPAB, HNRNPD, HNRNPF, HNRNPH1, HNRNPH2, HNRNPK, HNRNPU, HSPA1B, HSPA5, HSPA8, HSPA9, HSPD1, ING1, ING2,
INPP5B, IRAK2, ITCH, IVNS1ABP, JAK1, JUNB, KCTD5, KIF11, KLF2, KPNB1, LDHB, LHX9, LIMS1, LONRF3, LRPPRC, LTBP1, MAP1B, MAP2K3, MAP3K2, MAP3K3, MAP3K7, MAT2A, MAVS, MDM2, MRPS22,
MRPS23, MRPS27, MYD88, NAA16, NAA20, NDFIP1, NDFIP2, NEDD4, NEDD8, NFIC, NUCLEOLIN, NUDT21, NUDT5, NUMA1, OCLN, OGT, OSBPL3, OXSR1, PAK1, PAK1IP1, PARD3B, PARD6A, PDIA6, PDLIM7, PIN1,
PLEKHA5, PLEKHO1, PPAT, PPM1A, PPP1CB, PPP2CA, PPP2R1A, PPP2R2A, PPP2R2B, PPP2R2D, PQBP1, PRICKLE1, PRKAR1A, PRMT1, PRMT5, PRPF31, PRPF40A, PRPS1, PSMA4, PSMC4, PSMC5, PSMD2, PSME3, PTCH1, PTS,
PWP1, RALGPS2, RAPSN, RASD2, RBM10, RBM17, RHOA, RHOBTB1, RHPN2, RIOK1, RIPK2, RIT1, RLIM, RNF11, RNF138, RNF14, RNF141, ROCK1, RPL17, RPL22, RPL23, RPL24, RPL31, RPS10, RPS11,
RPS12, RPS13, RPS14, RPS15, RPS15A, RPS16, RPS17, RPS18, RPS19, RPS20, RPS24, RPS25, RPS27A, RPS3, RPS3A, RPS4X, RPS5, RPS6, RPS8, RPS9, RRP9, RTKN, RUNX2, RUNX3, SASH3,
SENP8, SF3A1, SF3B1, SF3B2, SKI, SKIC8, SLC25A3, SLC25A5, SMAD1, SMAD2, SMAD3, SMAD4, SMAD5, SMAD6, SMAD7, SMAD9, SMURF2, SNRPA, SNRPA1, SNRPB, SNRPD1, SNRPD2, SNRPD3, SPART, SPIN1,
SPTAN1, SPTBN1, SQSTM1, SRSF1, SRSF4, SRSF5, SSB, STAT1, STK35, STK38, STK38L, STRAP, STUB1, SUB1, SYNCRIP, TBL2, TCERG1, TCP1, TGFBR1, TGFBR2, THRAP3, TIMM50, TLN1, TMPO, TNK2,
TNNT1, TP53, TRAF4, TRIB2, TRIB3, TRIM28, TRIM35, TTC17, TUBA1A, TUBB, TUBB4B, TUFM, U2AF1, UBA52, UBB, UBC, UBE2A, UBE2B, UBE2C, UBE2D1, UBE2D2, UBE2D3, UBE2D4, UBE2E1, UBE2E2,
UBE2E3, UBE2G1, UBE2G2, UBE2K, UBE2L3, UBE2L6, UBE2M, UBE2N, UBE2NL, UBE2S, UBE2T, UBE2V2, UBTF, UBXN1, UHMK1, ULK4, USP15, USP45, USP9X, VCP, VIM, WBP4, WDR77, WEE1, WFS1,
WWOX, XPO1, XRCC5, XRCC6, YBX1, YWHAQ, YY1AP1, ZBTB8B, ZRANB2

Set: SMURF1
SMAD specific E3 ubiquitin protein ligase 1. This gene encodes a ubiquitin ligase that is specific for receptor-regulated SMAD proteins in the bone morphogenetic protein (BMP) pathway. This protein plays a key roll in the regulation of cell motility, cell signalling, and cell polarity. Alternative splicing results in multiple transcript variants encoding different isoforms.[provided by RefSeq, Dec 2010] (NCBI Entrez Gene Database, 57154)
Link: http://www.ncbi.nlm.nih.gov/gene/57154
